Organism: Bos taurus
Source: Gene Ontology annotations
Aspect: molecular function
Evidence codes: IBA biological aspect of ancestor; IEA electronic annotation; ISS sequence or structural similarity

Genes annotated directly (6):
- WDR35 (WD repeat domain 35): contributes to, IEA
- IFT122 (intraflagellar transport 122): contributes to, IEA
- PEX5 (peroxisomal biogenesis factor 5): enables, ISS; IEA
- GET4 (guided entry of tail-anchored proteins factor 4): enables, IBA
- PDCD2 (programmed cell death 2): enables, ISS
- IFT140 (intraflagellar transport 140): contributes to, IEA

Genes annotated directly: enables, IEA (9):
WFS1 DUSP16 WRAP53 BAG6 PEX19 CDON GAS1 CRLF1 ASNA1

Further genes annotated to more specific terms (41):
A0A3Q1NMV1, A0AAA9S621, AFG3L2, AIP, APLF, ASF1A, ASF1B, ATAD1, ATP13A1, CHAF1A, DAXX, DNAJB11, EMC1, EMC10, EMC2, EMC3, EMC4, EMC6, EMC7, EMC8, EMC9, HIRIP3, IPO9, JDP2, LOC112447392,
MMGT1, MTCH2, NASP, OXA1L, PFDN2, PFDN5, PFDN6, PRDM12, PTMA, SPTY2D1, SUPT16H, TIMM10, TIMM22, TIMM9, TTC1, VPS72

GO term: protein carrier activity
Directly binding to a protein and delivering it either to an acceptor molecule or to a specific location.
Identifier: GO:0140597
Synonyms: protein carrier chaperone
Parent terms: is a molecular carrier activity
Child terms with annotated genes: membrane insertase activity (16); unfolded protein holdase activity (8); membrane protein dislocase activity (3); histone chaperone activity (14)
